# ZNF223 (zinc finger protein 223)

Organism: Homo sapiens
Source: ChEA3 tissue library, innate immunity
Content: genes co-expressed with the factor in samples of this tissue

Co-expressed genes (300):
RAP1AP, RP11-727A23.1, RP11-79D8.2, RP11-118B18.3, NOX1, CTD-2186M15.1, RP11-175I17.6, CTB-55P19.1, CTC-394G3.1, BOLA3P2, FAM25EP, OR5T1, TTLL13, KLF2P1, AP000445.1, RP11-397G17.1, RP5-860F19.8, RP11-96C23.12, RP11-261B23.2, DUX4L18, MTND2P6, RP13-580B18.1, CYB561D1, TMEM202, SETP16,
ANKK1, ZAR1L, ZNF230, RP13-395E19.4, FTH1P24, SUDS3P1, MRPS10P1, RP11-49C9.2, RP3-425C14.6, SI, ZNF79, NPM1P29, RP11-15J10.8, TRMO, RP11-231C14.6, SETP22, ARMH3, PRR9, RP4-675G8.3, COX4I1P2, AC007919.18, ZNF28, FMO1, WFDC2, RP11-1378G18.1,
XXBAC-BPG111L9.11, AC243756.1, GTF3C3, APOBEC2, DUXA, AC067945.3, RP11-5P18.1, FASTKD3, RPL7P7, RP11-411B10.4, SACK1E, NSUN5, TSG101, RARS2, KTI12, ADAM1B, RAB6D, PPL, RP11-157K17.5, ASPG, RP11-686D22.7, TMEM53, H2AZP1, RPS15AP10, THAP8,
NUBP1, IRF2, HARS2, HSPA8P14, RP11-407P15.1, RP11-23J9.7, NPY6RP, RAB20, RLIMP1, MTND4P14, POT1, SUMO2P8, RP11-259G18.3, RPS21P4, RP11-745A24.1, SUCLG2P2, HMGB3P20, TPTE2P1, HMGCL, STYXL1, AC068522.4, MSS51, RPL23AP97, AC005752.10, PRH1,
ATE1OSP, RP11-1134I14.2, POPDC2, LRRC43, TFIP11, ZNF567, FYRD1, SLC31A2, RPSAP8, MITD1, ADAM20, DUSP11, ERP27, RMC1, DEDD2, LDLRAD1, NPPA, OVCA2, LIPM, RP11-606M12.1, RP11-621K7.1, NPM1P35, ACTR5, YY1AP1, TMEM135,
SAT1, CYP11A1, ZNF274, COX20P2, GPATCH1, HNRNPA3P9, METTL16, PAOX, PFDN1, RP11-114G11.3, C14orf119, MALRD1, RP11-548K23.11, PRPF39, PPIAP33, VENTXP4, GIMAP8, ZNF691, DND1, ZBED8L, ZNF773, ZNF557, RPL7P1, CMTR2, CENPBD1P,
ABCA17P, HNRNPKP1, TICAM2, BORCS8-MEF2B, ASB7, CAPN3, NUP98, SPDYE10, FAM120B, ARPC5, PRRG2, NRBF2, FCSK, CNEP1R1, CTD-2124B8.2, GJB7, ERP44, GIMAP2, ACTR8, XPC, NSUN3, KCNT1, IRF9, CCR5, HGS,
PIGHP1, VPS29, ATP6V0A2, EDC4, LPXN, COQ10B, ALKBH1, RP11-1094M14.8, KXD1, ANXA4, TNFRSF1A, SCGB1A1, ZNF350, ZNF222, UBE2D3, TBC1D23, RP11-756P10.3, ZNF438, OSER1, MTND5P14, BET1L, FRMD8, TINF2, C6orf47, MYO18A,
NRL, UBE2J2, SPDYE17, EIF2B2, ZSCAN4, CTC-451P13.1, SNAPC2, NEU1, MOB3C, ABCB4, CC2D1B, EMC8, MLX, TRGV3, VMA12, KAT5, CENATAC, KCTD10, NR1H2, EMCN, CTC-454I21.3, GCC1, AP5Z1, BECN1, IL18BP,
MED17, ABCC2, FLAD1, RPRD1B, PABPC1P4, TGS1, SUPT7L, SLC35B3, CHTOP, ZNF701, ZNF576, TFE3, FANCD2OS, PRORY, RIPK3, CYB5R4, PARP11, GGA1, NAA60, SELENOF, RP11-253E3.1, SIRT7, TCTA, LINS1, PIK3R5,
EDC3, PYM1, MIS12, NPL, TRIP4, ZC3H10, CARD6, ZNF300P1, GOLGA8F, MEA1, MAU2, CD53, EVI2A, AC004980.10, RP11-531F16.3, HPS6, AZI2, DHRS7B, GNB1L, SPSB2, ATP6V0CP3, CHFR, PTPN6, MTMR14, RP11-68I18.2,
UBOX5, TRIM80P, ZNF415P1, BRI3P1, ANKRD22, FADD, TMPPE, BTF3L4P2, RPP25L, RNF32, TAS2R50, ZBTB45, MRPS22, LRRC14, FERRY3, RP11-162I7.2, RP11-662B19.1, ACNATP, RP11-115M14.1, RP11-712B9.5, UNGP3, CTD-2290P7.1, RP11-78F17.3, PISD, OR5C1
